# Set3 complex

Organism: Drosophila melanogaster
Source: Gene Ontology annotations
Aspect: cellular component
Evidence codes: IBA biological aspect of ancestor

A histone deacetylase complex that is involved in transcriptional regulation. In S. cerevisiae, this complex consists of Set3p, Snt1p, Hos4p, Sif2p, Cpr1p, Hos2p, and Hst1p.

Genes annotated directly (1):
- upSET (upSET): part of, IBA

Identifier: GO:0034967
Synonyms: HDAC3 complex; SET3C
Parent terms: is a histone deacetylase complex; part of nuclear chromosome; part of chromatin
